# positive regulation of intracellular estrogen receptor signaling pathway

Organism: Homo sapiens
Source: Gene Ontology annotations
Aspect: biological process
Evidence codes: IBA biological aspect of ancestor; IDA direct assay; IEA electronic annotation; IMP mutant phenotype

Any process that activates or increases the frequency, rate or extent of the activity of an intracellular estrogen receptor signaling pathway.

Genes annotated directly (10):
- KMT2D (lysine methyltransferase 2D): involved in, IMP PMID:16603732
- PAK1 (p21 (RAC1) activated kinase 1): involved in, IDA PMID:16278681
- HDAC1 (histone deacetylase 1): acts upstream of, IMP PMID:18316616 | involved in, IEA
- PARP1 (poly(ADP-ribose) polymerase 1): involved in, IEA
- WBP2 (WW domain binding protein 2): involved in, IDA PMID:16772533
- HDAC6 (histone deacetylase 6): acts upstream of, IMP PMID:18316616
- HDAC2 (histone deacetylase 2): acts upstream of, IMP PMID:18316616 | involved in, IEA
- SRARP (steroid receptor associated and regulated protein): involved in, IMP PMID:27125460; IBA
- FOXA1 (forkhead box A1): involved in, IMP PMID:16087863
- PAGR1 (PAXIP1 associated glutamate rich protein 1): involved in, IDA PMID:19039327; IBA

Identifier: GO:0033148
Parent terms: is a positive regulation of intracellular steroid hormone receptor signaling pathway; is a regulation of intracellular estrogen receptor signaling pathway
Regulates: positively regulates estrogen receptor signaling pathway
